Organism: Xenopus tropicalis
Source: Alliance of Genome Resources disease annotations
Evidence codes: IEA electronic annotation

Associated genes (1):
- glmn (glomulin, FKBP associated protein): implicated via orthology, IEA based on GLMN (Hsa)

Disease: glomangioma
A benign perivascular tumor that is a morphologic variant of the glomus tumor characterized by the presence of dilated veins, surrounded by small clusters of glomus cells. Glomangiomas are most often present in patients with multiple lesions.
Identifier: DOID:2436
Synonyms: Glomus Tumors, Multiple; Glomus Vagale Tumors; Glomuvenous Malformation; Glomuvenous malformations; GVM; multiple glomangiomas
Parent terms: is a autosomal dominant disease; is a glomus tumor; is a benign perivascular tumor
